Autosomal recessive spastic paraplegia type 25
Homo sapiens, Orphanet rare diseases and associated genes

Autosomal recessive spastic paraplegia type 25 (SPG25) is a rare, complex type of hereditary spastic paraplegia characterized by adult-onset spastic paraplegia associated with spinal pain that radiates to the upper or lower limbs and is related to disk herniation (with minor spondylosis), as well as mild sensorimotor neuropathy. The SPG25 phenotype has been mapped to a locus on chromosome 6q23-q24.1.

Identifier: ORPHA:101005
Parent terms: is a Autosomal recessive complex spastic paraplegia

Associated genes (1):
- SPG25 (spastic paraplegia 25 (autosomal recessive, with disc herniation)): disease-causing germline mutation(s)
